Gene list: GOBP_ASTROCYTE_CELL_MIGRATION
Species: Mus musculus
Database: MSigDB 2026.2.Mm, GO biological process
Description: astrocyte cell migration
Exact source: GO:0043615

Members (9):
- Hexb (hexosaminidase B)
- Ccl3 (C-C motif chemokine ligand 3)
- Gpr183 (G protein-coupled receptor 183)
- Ccr2 (C-C motif chemokine receptor 2)
- Apcdd1 (adenomatosis polyposis coli down-regulated 1)
- Ccl2 (C-C motif chemokine ligand 2)
- Scrib (scribbled planar cell polarity)
- Arhgef7 (Rho guanine nucleotide exchange factor)
- Mmp14 (matrix metallopeptidase 14 (membrane-inserted))
